negative regulation of cell-substrate adhesion
Gallus gallus, Gene Ontology annotations

Any process that decreases the frequency, rate or extent of cell-substrate adhesion. Cell-substrate adhesion is the attachment of a cell to the underlying substrate via adhesion molecules.

Identifier: GO:0010812
Parent terms: is a negative regulation of cell adhesion; is a regulation of cell-substrate adhesion
Regulates: negatively regulates cell-substrate adhesion
Child terms with annotated genes: negative regulation of cell-matrix adhesion (23); negative regulation of substrate adhesion-dependent cell spreading (8)
Aspect: biological process
Evidence codes: IEA electronic annotation; IMP mutant phenotype; ISO sequence orthology; ISS sequence or structural similarity

Genes annotated directly (3):
- FZD4 (frizzled class receptor 4): involved in, IEA; ISO PMID:11044615
- PTK2 (protein tyrosine kinase 2): involved in, IMP PMID:15340073
- TBCD (tubulin folding cofactor D): involved in, ISS

Genes annotated directly: involved in, IEA (4):
- FZD7 (frizzled class receptor 7)
- DMTN (dematin actin binding protein)
- SPOCK1 (SPARC/osteonectin, cwcv and kazal like domains proteoglycan 1)
- NOTCH1 (notch 1)

Further genes annotated to more specific terms (27):
ACER2 ACTN4 AJAP1 AP1AR ARHGAP6 BCL6 CAPN2 CASK CUL5 DLC1 DUSP22 FAM107A GDPD2 ITGB1BP1 JAG1 KANK1 MELTF MMP2 MYOC NEXMIF PHLDB2 PTEN RCC2 RNF7 SEMA3E
SPRY4 THBS1
